Gene set: TG(20:3n6/20:0/20:4(5Z,8Z,11Z,14Z))
Species: Homo sapiens
Database: Harmonizome dataset HMDB Metabolites of Enzymes
Link: http://www.hmdb.ca/metabolites/HMDB53702
Set type: metabolite
Association: protein-metabolite associations by manual literature curation
Measurement: association by literature curation

Genes (34):
- LIPC (lipase C, hepatic type)
- CPT1A (carnitine palmitoyltransferase 1A)
- CPT2 (carnitine palmitoyltransferase 2)
- PNLIP (pancreatic lipase)
- P4HB (prolyl 4-hydroxylase subunit beta)
- PNLIPRP2 (pancreatic lipase related protein 2 (gene/pseudogene))
- MOGAT2 (monoacylglycerol O-acyltransferase 2)
- LPL (lipoprotein lipase)
- PNPLA4 (patatin like domain 4, phospholipase and triacylglycerol lipase)
- APOA5 (apolipoprotein A5)
- CD36 (CD36 molecule (CD36 blood group))
- PLB1 (phospholipase B1)
- MTTP (microsomal triglyceride transfer protein)
- CES1 (carboxylesterase 1)
- SLC27A1 (solute carrier family 27 member 1)
- PNPLA3 (patatin like domain 3, 1-acylglycerol-3-phosphate O-acyltransferase)
- LIPF (lipase F, gastric type)
- MOGAT3 (monoacylglycerol O-acyltransferase 3)
- APOC3 (apolipoprotein C3)
- CPT1B (carnitine palmitoyltransferase 1B)
- DGAT2 (diacylglycerol O-acyltransferase 2)
- CEL (carboxyl ester lipase)
- CETP (cholesteryl ester transfer protein)
- APOA1 (apolipoprotein A1)
- MOGAT1 (monoacylglycerol O-acyltransferase 1)
- MGLL (monoglyceride lipase)
- APOE (apolipoprotein E)
- LIPA (lipase A, lysosomal acid type)
- DGAT1 (diacylglycerol O-acyltransferase 1)
- LIPE (lipase E, hormone sensitive type)
- APOA4 (apolipoprotein A4)
- PNLIPRP1 (pancreatic lipase related protein 1)
- LIPG (lipase G, endothelial type)
- APOB (apolipoprotein B)
